GOMF_ALLYL_ALCOHOL_DEHYDROGENASE_ACTIVITY
Mus musculus, MSigDB 2026.2.Mm, GO molecular function

allyl-alcohol dehydrogenase activity

Exact source: GO:0047655

Members (5):
- Akr1b8 (aldo-keto reductase family 1, member B8)
- Akr1a1 (aldo-keto reductase family 1, member A1)
- Akr1b7 (aldo-keto reductase family 1, member B7)
- Akr1b1 (aldo-keto reductase family 1 member B)
- Akr1b10 (aldo-keto reductase family 1, member B10)
